# PMC7689163-mmc4.xlsx-Cluster3vs4-E2F4 NS E2F4

Organism: Homo sapiens
Source: Enrichr library Rummagene transcription factors
Set type: gene sets mined from supplementary tables of open-access papers
Resource: https://rummagene.com/

Genes (99):
- DROSHA (drosha ribonuclease III)
- CKS2 (CDC28 protein kinase regulatory subunit 2)
- MCM5 (minichromosome maintenance complex component 5)
- ECT2 (epithelial cell transforming 2)
- MYBL2 (MYB proto-oncogene like 2)
- MAD2L1 (mitotic arrest deficient 2 like 1)
- TOP2B (DNA topoisomerase II beta)
- TMPO (thymopoietin)
- CDKN1A (cyclin dependent kinase inhibitor 1A)
- EXOSC8 (exosome component 8)
- TK1 (thymidine kinase 1)
- CDCA4 (cell division cycle associated 4)
- PCNA (proliferating cell nuclear antigen)
- MKI67 (marker of proliferation Ki-67)
- GINS1 (GINS complex subunit 1)
- CCNA2 (cyclin A2)
- CENPO (centromere protein O)
- RAD51AP1 (RAD51 associated protein 1)
- RBL1 (RB transcriptional corepressor like 1)
- RB1 (RB transcriptional corepressor 1)
- NDC80 (NDC80 kinetochore complex component)
- CDK1 (cyclin dependent kinase 1)
- RPA3 (replication protein A3)
- E2F2 (E2F transcription factor 2)
- CHEK2 (checkpoint kinase 2)
- UBE2C (ubiquitin conjugating enzyme E2 C)
- CCNE1 (cyclin E1)
- NPAT (nuclear protein, coactivator of histone transcription)
- POLD1 (DNA polymerase delta 1, catalytic subunit)
- CDC25C (cell division cycle 25C)
- KIF4B (kinesin family member 4B)
- ASF1B (anti-silencing function 1B histone chaperone)
- OIP5 (Opa interacting protein 5)
- NUCLEOLIN (nucleolin multifunctional protein)
- H2AZ1 (H2A.Z variant histone 1)
- RFC3 (replication factor C subunit 3)
- RRM2 (ribonucleotide reductase regulatory subunit M2)
- PLK1 (polo like kinase 1)
- KIF22 (kinesin family member 22)
- E2F8 (E2F transcription factor 8)
- PRIM2 (DNA primase subunit 2)
- GMNN (geminin DNA replication inhibitor)
- AURKB (aurora kinase B)
- DBF4 (DBF4-CDC7 kinase regulatory subunit)
- RFC2 (replication factor C subunit 2)
- EPAS1 (endothelial PAS domain protein 1)
- TPX2 (TPX2 microtubule nucleation factor)
- ANLN (anillin, actin binding protein)
- DHFR2 (dihydrofolate reductase 2)
- TOPBP1 (DNA topoisomerase II binding protein 1)
- BCL2L11 (BCL2 like 11)
- RBBP8 (RB binding protein 8, endonuclease)
- CENPE (centromere protein E)
- CCNE2 (cyclin E2)
- PSAT1 (phosphoserine aminotransferase 1)
- CDC6 (cell division cycle 6)
- SKA2 (spindle and kinetochore associated complex subunit 2)
- EIF2B2 (eukaryotic translation initiation factor 2B subunit beta)
- FANCD2 (FA complementation group D2)
- RAD54L (RAD54 like)
- TTK (TTK protein kinase)
- FDFT1 (farnesyl-diphosphate farnesyltransferase 1)
- E2F1 (E2F transcription factor 1)
- FEN1 (flap structure-specific endonuclease 1)
- NEK2 (NIMA related kinase 2)
- MCM6 (minichromosome maintenance complex component 6)
- H2AX (H2A.X variant histone)
- CDK2 (cyclin dependent kinase 2)
- WDR76 (WD repeat domain 76)
- RAD51 (RAD51 recombinase)
- BARD1 (BRCA1 associated RING domain 1)
- MCM4 (minichromosome maintenance complex component 4)
- UBE2T (ubiquitin conjugating enzyme E2 T)
- PRC1 (protein regulator of cytokinesis 1)
- DUT (deoxyuridine triphosphatase)
- ORC1 (origin recognition complex subunit 1)
- CHEK1 (checkpoint kinase 1)
- CDKN2C (cyclin dependent kinase inhibitor 2C)
- UHRF1 (ubiquitin like with PHD and ring finger domains 1)
- CDCA3 (cell division cycle associated 3)
- CCNB2 (cyclin B2)
- RFC4 (replication factor C subunit 4)
- FOXM1 (forkhead box M1)
- SMC4 (structural maintenance of chromosomes 4)
- NASP (nuclear autoantigenic sperm protein)
- POLA1 (DNA polymerase alpha 1, catalytic subunit)
- MSH2 (mutS homolog 2)
- DHFR (dihydrofolate reductase)
- SMC2 (structural maintenance of chromosomes 2)
- E2F3 (E2F transcription factor 3)
- TOP2A (DNA topoisomerase II alpha)
- RRM1 (ribonucleotide reductase catalytic subunit M1)
- STMN1 (stathmin 1)
- CENPA (centromere protein A)
- CKS1B (CDC28 protein kinase regulatory subunit 1B)
- KIF4A (kinesin family member 4A)
- CEP57 (centrosomal protein 57)
- MCM3 (minichromosome maintenance complex component 3)
- HMMR (hyaluronan mediated motility receptor)

Study: PMC7689163
